Gene list: Leishmania parasite growth and survival
Species: Homo sapiens
Database: Harmonizome dataset Reactome Pathways 2024
Link: https://reactome.org/PathwayBrowser/#/R-HSA-9664433
Set type: pathway
Association: protein-pathway associations from curated pathways
Measurement: association by literature curation

Genes (80):
PRKAR1A, LOC102723407, FGR, ADCY4, ADCY2, HCK, ITPR1, AHCYL1, GNG12, PRKACB, ADORA2B, IGL, CD3G, GNGT2, CD247, GNG7, GNG4, GGT5, ADCY8, FCGR3A, GNAS, GNB5, MAPK14, GNAI2, ADCY7,
PLCG2, GNB3, IL10, PLCG1, PRKAR1B, GNG10, GNB4, MYH9, YES1, CYSLTR2, PRKACA, FCGR2A, DPEP1, GNAI1, CD163, CYSLTR1, CALM1, GNG3, IGLL5, FCGR1A, ITPR2, GNG8, PRKX, SRC, FYN,
GNG13, LYN, IL6, GNGT1, PRKAR2B, PRKAR2A, GNAI3, ADCY6, ITPR3, GNG2, GNAZ, ADCY1, GNG5, GNB2, PLK2, SYK, ADCY5, GNAT3, ADCY3, RHBDF2, FURIN, GNG11, CREB1, IGH, DPEP2,
ADCY9, PRKACG, GGT1, ADAM17, GNB1
